Organism: Sus scrofa
Source: Gene Ontology annotations
Aspect: biological process
Evidence codes: IEA electronic annotation

Genes annotated directly (3):
- LIN28B (lin-28 homolog B): involved in, IEA
- LIN28A (lin-28 homolog A): involved in, IEA
- MAEL (maelstrom spermatogenic transposon silencer): involved in, IEA

Further genes annotated to more specific terms (13):
- A0A8D0P6A0
- BCDIN3D (BCDIN3 domain containing RNA methyltransferase)
- DND1 (DND microRNA-mediated repression inhibitor 1)
- ELOB (elongin B)
- FMR1 (Fragile X messenger ribonucleoprotein 1)
- FXR1 (FMR1 autosomal homolog 1)
- PUM1 (pumilio RNA binding family member 1)
- PUM2 (pumilio RNA binding family member 2)
- TENT2 (terminal nucleotidyltransferase 2)
- TGFB1 (transforming growth factor beta 1)
- TIAL1 (TIA1 cytotoxic granule associated RNA binding protein like 1)
- TRUB1 (TruB pseudouridine synthase family member 1)
- ZC3H10 (zinc finger CCCH-type containing 10)

GO term: regulation of miRNA-mediated gene silencing
A process that modulates the rate, frequency, or extent of the downregulation of gene expression through the action of microRNAs (miRNAs).
Identifier: GO:0060964
Synonyms: regulation of gene silencing by microRNA; regulation of gene silencing by miRNA
Parent terms: is a regulation of post-transcriptional gene silencing by regulatory ncRNA
Regulates: regulates miRNA-mediated post-transcriptional gene silencing
Child terms with annotated genes: negative regulation of miRNA-mediated gene silencing (7); positive regulation of miRNA-mediated gene silencing (7)
